Organism: Homo sapiens
Source: Harmonizome dataset CCLE Cell Line Gene CNV Profiles
Set type: cell line
Association: gene-cell line associations by copy number variation of gene across cell lines
Measurement: copy number variation by microarray

High copy number (188):
NCOR1P1, MIR663A, MIR663AHG, SLC43A2, PDE4DIP, TUSC3, LOC100287015, ANGPT2, MDGA2, LOC157273, DEFA10P, MIR383, MIR596, DEFA4, DEFA6, KBTBD11, CLN8, MCPH1, MSR1, MIR124-1, MIR124-1HG, MIR597, MIR4660, ERI1, PPP1R3B,
TNKS, DEFB1, MIR4659B, MIR4659A, XKR5, GS1-24F4.2, DEFA5, PRAG1, PTGER2, CLDN23, FERMT2, GNPNAT1, ERO1A, PSMC6, STYX, MFHAS1, FAM86B3P, AGPAT5, PTGDR, VPS37A, MTMR7, FGF20, DLGAP2, TXNDC16, GPR137C,
NID2, FRMD6-AS1, MICU3, CNOT7, ZDHHC2, RTRAF, FRMD6-AS2, FRMD6, ADRA1A, MSRA, BNIP3L, PNMA2, PPP2R2A, DPYSL2, KRT16P3, INTS9, EXTL3, MYOM2, TEX47, HMBOX1, STC1, TEX15, PURG, DUSP4, MIR3148,
SARAF, DCTN6, ADAM7, ADAMDEC1, LOC340357, SMIM18, ADH5, GTF2E2, TRIM35, STMN4, MBOAT4, LEPROTL1, MIR3926-1, MIR3926-2, LONRF1, PPP2CB, UBXN8, GSR, PTK2B, C8orf48, DLC1, ARHGEF10, KIF13B, LINC02209, METAP1,
EIF4E, MIR3684, LOC100507053, WRN, RBPMS-AS1, RAP1GDS1, STEAP1, DPY19L2P4, GNG2, CFAP69, MIR5692A1, STPG2, STEAP2, ZNF804B, RBPMS, LINC00589, TSPAN5, CNIH1, GMFB, CGRRF1, CDKN3, MIR548G, MIR4308, SAMD4A, GCH1,
SOCS4, WDHD1, SLC35G5, GATA4, BLK, DUSP26, BMP4, ERICH1, RNF122, MTMR9, DEFB134, NEIL2, CTSB, DEFB135, FDFT1, TDH, DEFB136, OR4F21, LINC00208, RMND5A, RNF103-CHMP3, NRG1-IT3, FAM167A-AS1, FAM167A, TDRP,
POFUT3, MAK16, TTI2, FBXO25, ZNF596, ADAM28, TRMT9B, PACS2, SLC25A35, RANGRF, RPL23AP53, CRIP1, CRIP2, TEDC1, MTA1, LINC00324, AURKB, SPDYE4, CCDC42, HES7, TEX22, VAMP2, PER1, PFAS, CTC1,
ALOXE3, ARHGEF15, RPL26, RNF222, LOC100128288, KRABD2, TMEM107, MIR4521, BORCS6, MFSD6L, MYH10, NDEL1, SGCZ

Low copy number (123):
MIR3680-1, MIR3680-2, MIR548W, GARNL3, MARCHF11, TCP1, PNLDC1, MRPL18, SNORA20, SNORA29, LOC100129518, ACAT2, HPYR1, TMEM71, MIR3918, DYNLT1, OSTCP1, SYTL3, LINC00174, TMEM181, WTAP, SOD2, EZR, TAGAP, SLIT2,
ZNF92, TPST1, NDRG1, RSPH3, PHF20L1, LINC02901, DNAAF11, FNDC1, CCN4, PTK2, TULP4, CR1L, TRABD2B, ANKMY1, SLA, GUCY1A1, MIR4435-2HG, GLIDR, TG, SLC15A5, EYS, TTC7B, KIF26B, NPY4R, KCNQ3,
BRIX1, DNAJC21, GDNF, RAD1, PRLR, RANBP3L, MIR580, LMBRD2, SKP2, PTGER4, TTC33, SNORD72, LOC100506548, RPL37, CAPSL, IL7R, AGXT2, PMEL, CDK2, DGKA, TTC23L, MROH2B, PYM1, NUP155, PCDHA11,
LOC100132356, ANXA2R, PAIP1, TARS1, SELENOP, SLC1A3, AMACR, C1QTNF3, RXFP3, NADK2, MMP19, EGFLAM-AS4, MTMR12, LOC153684, CT45A1, C5orf22, RIMOC1, FBXO4, MIR4279, GOLPH3, TMEM267, CCL28, HMGCS1, NIM1K, LOC646719,
LOC648987, C5orf34, LOC340113, CCDC152, SUB1, DAB2, TPPP, RICTOR, UGT3A2, DNAJC14, TMEM198B, ORMDL2, SARNP, GDF11, CD63, RDH5, ITGA7, BLOC1S1-RDH5, BLOC1S1, TMT1B, GHR, PRKAA1, MIR3650

Gene set: COLO783
